Disease: proximal renal tubular acidosis-ocular anomaly syndrome
Species: Rattus norvegicus
Database: Rat Genome Database disease ontology annotations
Description: A renal tubular acidosis characterized by a decreased renal HCO3- threshold that has material basis in homozygous mutation in the SLC4A4 gene on chromosome 4q13.
Identifier: DOID:0061195
Synonyms: autosomal recessive proximal renal tubular acidosis with ocular abnormalities and impaired intellectual development; proximal renal tubular acidosis with ocular abnormalities and impaired intellectual development; proximal renal tubular acidosis with ocular abnormalities and mental retardation; proximal RTA, autosomal recessive; PRTAO; SLC4A4-related condition
Parent terms: is a autosomal recessive disease; is a proximal renal tubular acidosis; is a intellectual disability; is a glaucoma
Evidence codes: ISO sequence orthology

Genes annotated directly (1):
- Slc4a4 (solute carrier family 4 member 4): ISO from CTD; ISO from OMIM; ISO from ClinVar PMID:15471865
